Organism: Homo sapiens
Source: Harmonizome dataset HMDB Metabolites of Enzymes
Set type: metabolite
Association: protein-metabolite associations by manual literature curation
Measurement: association by literature curation

Genes (34):
- APOA1 (apolipoprotein A1)
- APOA4 (apolipoprotein A4)
- APOA5 (apolipoprotein A5)
- APOB (apolipoprotein B)
- APOC3 (apolipoprotein C3)
- APOE (apolipoprotein E)
- CD36 (CD36 molecule (CD36 blood group))
- CEL (carboxyl ester lipase)
- CES1 (carboxylesterase 1)
- CETP (cholesteryl ester transfer protein)
- CPT1A (carnitine palmitoyltransferase 1A)
- CPT1B (carnitine palmitoyltransferase 1B)
- CPT2 (carnitine palmitoyltransferase 2)
- DGAT1 (diacylglycerol O-acyltransferase 1)
- DGAT2 (diacylglycerol O-acyltransferase 2)
- LIPA (lipase A, lysosomal acid type)
- LIPC (lipase C, hepatic type)
- LIPE (lipase E, hormone sensitive type)
- LIPF (lipase F, gastric type)
- LIPG (lipase G, endothelial type)
- LPL (lipoprotein lipase)
- MGLL (monoglyceride lipase)
- MOGAT1 (monoacylglycerol O-acyltransferase 1)
- MOGAT2 (monoacylglycerol O-acyltransferase 2)
- MOGAT3 (monoacylglycerol O-acyltransferase 3)
- MTTP (microsomal triglyceride transfer protein)
- P4HB (prolyl 4-hydroxylase subunit beta)
- PLB1 (phospholipase B1)
- PNLIP (pancreatic lipase)
- PNLIPRP1 (pancreatic lipase related protein 1)
- PNLIPRP2 (pancreatic lipase related protein 2 (gene/pseudogene))
- PNPLA3 (patatin like domain 3, 1-acylglycerol-3-phosphate O-acyltransferase)
- PNPLA4 (patatin like domain 4, phospholipase and triacylglycerol lipase)
- SLC27A1 (solute carrier family 27 member 1)

Gene set: TG(22:0/20:2n6/24:0)
Link: http://www.hmdb.ca/metabolites/HMDB46682
